Set: GOMF_COLLAGEN_BINDING
Species: Mus musculus
Database: MSigDB 2026.2.Mm, GO molecular function
Description: collagen binding
Exact source: GO:0005518

Members (78):
2300002M23Rik, Abi3bp, Ache, Adam9, Adgrg1, Adgrg6, Aebp1, Antxr1, Ap1g1, BC051665, C1qtnf1, Ccbe1, Chadl, Coch, Col6a1, Col6a2, Col6a4, Comp, Crtap, Cspg4, Cts3, Cts8, Ctsb, Ctsj, Ctsk,
Ctsl, Ctsm, Ctss, Dcn, Ddr1, Ddr2, Dpp4, Dspp, Ecm2, Gp5, Gp6, Gpc1, Hsd17b12, Hspg2, Itga1, Itga10, Itga11, Itga2, Itga3, Itga9, Itgb1, Lox, Lrrc15, Lum, Map1a,
Mmp12, Mmp13, Mrc2, Nid1, P3h4, Pak1, Pcolce, Pcolce2, Pdgfa, Pdgfb, Podn, Ppib, Rell2, Serpinh1, Smad3, Smad4, Smad7, Sparc, Srgn, Tgfbi, Thbs1, Thbs4, Tll1, Tmem131, Tnxb,
Ush2a, Vtn, Vwf
